Netrin mediated repulsion signals
Homo sapiens, Harmonizome dataset Reactome Pathways 2024

Link: https://reactome.org/PathwayBrowser/#/R-HSA-418886
Set type: pathway
Association: protein-pathway associations from curated pathways
Measurement: association by literature curation

Genes (8):
- UNC5B (unc-5 netrin receptor B)
- DCC (DCC netrin 1 receptor)
- UNC5A (unc-5 netrin receptor A)
- UNC5C (unc-5 netrin receptor C)
- NTN1 (netrin 1)
- PTPN11 (protein tyrosine phosphatase non-receptor type 11)
- SRC (SRC proto-oncogene, non-receptor tyrosine kinase)
- UNC5D (unc-5 netrin receptor D)
